Phenotype: neural crest formation
Species: Danio rerio
Database: ZFIN single-gene phenotypes, by affected structure or process
Description: The formation of the specialized region of ectoderm between the neural ectoderm (neural plate) and non-neural ectoderm. The neural crest gives rise to the neural crest cells that migrate away from this region as neural tube formation proceeds.
Identifier: GO:0014029
Parent terms: is a epithelial to mesenchymal transition; is a anatomical structure formation involved in morphogenesis; part of chordate embryonic development
Child terms with annotated genes: neural crest cell fate commitment (2)
Aspect: biological process

Genes whose perturbation gives this phenotype (4):
- chd7 (chromodomain helicase DNA binding protein 7): (process quality) y1Tg + MO1-chd7 ZDB-PUB-120301-9
- hsbp1b (heat shock factor binding protein 1b): (process quality) WT + MO1-hsbp1b ZDB-PUB-140303-9; (process quality) WT + MO2-hsbp1b ZDB-PUB-140303-9
- sdc4 (syndecan 4): (disrupted) ba2Tg + MO2-sdc4 ZDB-PUB-080415-10; (disrupted) WT + MO1-sdc4 ZDB-PUB-080415-10
- snw1 (SNW domain containing 1): (disrupted) WT + MO1-snw1 ZDB-PUB-110317-8

Further genes annotated to more specific terms (2):
mych, polr1c
